Disease: Brachydactyly type B2
Species: Homo sapiens
Database: Orphanet rare diseases and associated genes
Description: A clinical subtype of brachydactyly type B characterized by hypoplasia/aplasia of distal and/or middle phalanges in fingers and toes II-V (frequently severe in fingers/toes IV-V, milder in fingers/toes II-III) in association with proximal, and occasionally distal, symphalangism, fusion of carpal/tarsal bones and partial cutaneous syndactyly. Additional reported features include proximal placement of thumbs, sensorineural hearing loss and farsightedness.
Identifier: ORPHA:140908
Parent terms: is a Brachydactyly type B

Associated genes (1):
- NOG (noggin): disease-causing germline mutation(s), PMID:17668388
